# KMS-18

Organism: Homo sapiens
Source: Enrichr library DepMap CRISPR GeneDependency CellLines 2023
Set type: genes whose CRISPR knockout reduces the fitness of a cancer cell line
Resource: https://depmap.org/

Genes (387):
ACSL4, ADIPOR2, ADSS2, AGPAT1, AHCYL1, AK2, AKT2, ALG12, ALG9, ANTXRL, APH1A, AQP7, ARF6, ARHGAP45, ARHGEF5, ARID1A, ARID2, ARL8B, ASB3, ATIC, ATP1B3, ATP2C1, ATP5MC1, ATP8B2, ATXN7L3,
AUP1, B3GAT3, BCL2, BOLA3, BRD7, BRPF1, BTAF1, C8orf33, CA5A, CABIN1, CACNB3, CAD, CAMLG, CARM1, CBFB, CCDC6, CCL3L3, CCNC, CCND2, CDC50A, CDK13, CDK6, CDK8, CEP43, CEP55,
CEP97, CEPT1, CERS2, CHCHD3, CHD8, CHKA, CHUK, CIT, CLCC1, CLEC18B, CMIP, CNN2, CNOT2, CNPY2, COA5, COA7, COASY, COG2, COG5, COG7, COX5B, COX6C, COXFA4, CPD, CPOX,
CR1L, CREBBP, CTAGE9, CTDNEP1, CUL2, CYB5B, CYC1, DCAF15, DDN, DLD, DLST, DMXL1, DNAAF5, DNAJA1, DNAJB11, DOLK, DOT1L, DPM1, DPM2, DPM3, DPPA2, DPY30, DRAP1, DSTN, DUSP22,
DUXA, E2F3, EFR3A, EIF2AK3, EIF3L, EIF5AL1, ELL2, ELOA, ELOF1, EMC1, EMC4, EPC1, ERN1, EXT1, EXT2, EXTL3, FAF2, FAM135B, FAR1, FASTKD5, FBLIM1, FBXL6, FBXO11, FBXO42, FBXO7,
FGFR3, FITM2, FLI1, FLII, FLVCR1, FOXH1, FPGS, FURIN, GALE, GART, GCSH, GET1, GET4, GGTLC1, GJA3, GLI4, GLRX5, GOLGA8N, GPAA1, GPIHBP1, GRINA, GSDMD, GTF3C6, H2AC21, H2BC3,
HERPUD1, HIGD2A, HJV, HK2, HSF1, HSP90AA1, HSP90AB1, IFITM2, IGF1R, IKBKB, IKZF3, IMMT, IMPDH2, IRF2, IRF4, IRS2, ITPK1, KBTBD2, KDM5C, KDM8, KHDRBS3, KIAA2013, KLHDC3, KRTAP10-9, KRTAP19-3,
KRTAP4-3, KRTAP5-1, KRTAP5-3, LARP1, LCE3A, LCMT1, LIAS, LIPT1, LSM12, LYPD2, MAF1, MANF, MAPK14, MAPK15, MAPKAP1, MARCHF5, MARCHF6, MBD2, MBTPS2, MCMBP, MEAF6, MED10, MED15, MED19, MED23,
MED24, MEF2C, METTL15, METTL17, MICOS10, MIOS, MMGT1, MPDU1, MROH1, MRPS35, MRPS6, MTA2, MTHFD1, MTRF1L, MUC20, MYBL2, MZT2A, NAMPT, NASP, NDUFA2, NDUFA6, NDUFA8, NDUFB4, NDUFB6, NDUFB8,
NDUFS1, NFE2L3, NFKB1, NFKB2, NFKBIA, NFKBIB, NFKBIE, NINJ2, NME2, NMNAT1, NPEPPS, NUP37, NUP58, OLFML3, OR10A4, OR1E2, OR4K15, OR6C6, OR7G2, OR9A2, OS9, OST4, PAPSS1, PARL, PARP10,
PC, PDCD6, PDCD6IP, PEDS1, PET117, PFAS, PI4KB, PIK3CA, PIM2, PITPNB, PLCG1, PMM2, PNISR, PNMA6A, POLQ, POTEF, POU2AF1, PPP2R2A, PPP6C, PPP6R3, PRDM1, PRKRIP1, PRRC2A, PSMG1, PTK2,
PTP4A1, PTTG1, RAB13, RAB6A, RAB7A, RARS2, RBSN, RC3H1, RCOR1, RCOR2, REEP4, RELA, RELB, RFX5, RHBDF1, RHOA, RICTOR, RNF139, ROCK1, RPP25L, RPRD2, SCYL1, SDHA, SDHB, SEC23B,
SEC62, SEPHS2, SETD2, SETDB1, SINHCAF, SLC16A1, SLC25A22, SLC25A38, SLC25A41, SLC25A5, SLC2A1, SLC38A2, SLC4A7, SLX9, SMAD7, SMG8, SMIM11, SMS, SNX18, SOCS5, SP1, SREBF2, SSBP3, ST3GAL1, STEEP1,
STIP1, STRIP1, STT3A, SUZ12, SYNCRIP, TADA1, TADA2A, TAF13, TAF5L, TAF6L, TAFAZZIN, TCF3, TEAD4, TFAP4, TGFBRAP1, THOC6, TIPARP, TMEM164, TMEM230, TMEM276, TMEM69, TNNT2, TPM4, TRAPPC9, TRNAU1AP,
TSNARE1, TTC7A, TWF1, TYRO3, UAP1, UBA5, UBE2G2, UBE2Q1, UFM1, UMPS, UROS, UXS1, VAPA, VCF2, VKORC1L1, VPS16, VPS29, VPS52, VPS53, VPS54, VPS8, WASHC2C, WASHC3, WASHC5, WDR73,
XBP1, XCL1, XRCC2, ZFC3H1, ZMYND8, ZNF217, ZNF273, ZNF284, ZNF322, ZNF468, ZNF592, ZNF623
